Organism: Danio rerio
Source: Gene Ontology annotations
Aspect: biological process
Evidence codes: IBA biological aspect of ancestor; IEA electronic annotation; IGI genetic interaction; ISS sequence or structural similarity

Genes annotated directly (6):
- nipal4 (NIPA like domain containing 4): involved in, IEA; IBA
- nipal3 (NIPA like domain containing 3): involved in, IEA
- magt1: acts upstream of or within, IGI with ZFIN:ZDB-MRPHLNO-091113-6, ZFIN:ZDB-MRPHLNO-091113-8 PMID:19717468 | involved in, IEA
- mmgt1: involved in, ISS
- nipa2: involved in, IEA; IBA
- cnnm4b: involved in, IBA

Further genes annotated to more specific terms (2):
- slc41a1 (solute carrier family 41 member 1)
- cnnm2b

GO term: magnesium ion transport
The directed movement of magnesium (Mg) ions into, out of or within a cell, or between cells, by means of some agent such as a transporter or pore.
Identifier: GO:0015693
Parent terms: is a metal ion transport
Child terms with annotated genes: magnesium ion transmembrane transport (8)
